SIM1 (SIM bHLH transcription factor 1)
Homo sapiens, ChEA3 tissue library, cervix

Content: genes co-expressed with the factor in samples of this tissue

Co-expressed genes (300):
IFNA10, CTC-311G1.2, KRT8P28, RP11-63P12.2, TGM6, OR5AU1, IFNWP9, RP11-54J7.2, OR11H4, SLC45A2, RP11-407N17.2, RP11-383B24.3, CTC-311G1.1, BICD1P1, CTD-2552B11.3, DRD3, MTCO2P5, CRB2, NAT2, TNN, RP11-391L3.5, ITIH2, CH507-254M2.4, RCC2P7, PHOX2B,
COP1P1, RAPSN, GNAI2P2, DLEC1P1, RP11-179H18.8, CCDC73, KIF17, RP11-534P19.1, RP4-713B5.2, IFNWP15, SMARCE1P3, RP11-313H3.1, AC068491.3, RP11-158M2.6, F9, ABCG8, ODF4, RP1-144C9.2, SFTPA1, RCC2P8, RP13-672B3.5, FNDC7, AC073072.6, CTB-10G5.1, SLC23A1,
RP11-294L11.1, CELA2B, IFNWP5, COLEC11, RP11-184C23.4, ARF1P3, XXBAC-BPG16N22.5, COL23A1, RP11-739N20.3, GHSR, NATP, RP11-618M23.1, FCF1P6, AC020550.7, MATN4, ACTBP14, NDUFB8P2, RP11-215P8.1, RP11-75N20.2, RPSAP67, AC064836.3, METTL15P1, NXPE1, VWA3A, GARIN2,
RP11-472E5.3, RP11-849F2.7, RPS15AP7, RP11-212J19.1, GS1-124K5.9, NENFP2, RANP5, OTP, CH507-236L23.5, RBPJL, RP11-486O13.5, PRR13P4, CELA2A, RP4-597N16.1, YTHDF2P1, QRFP, RP5-930J4.5, CMKLR2, RP11-712L6.8, RP11-49I11.2, IFNWP18, ITGB1BP2, AC125238.3, SLC6A13, NR5A1,
RPL7P35, CMIP, RP11-203I16.7, THRAP3P1, SOWAHD, MRPL32P1, WDR95P, RP11-713C19.1, OR2AE1, TPRKBP1, LRGUK, GNAT1, MAMSTR, DUXAP6, LCT, AMPD1, GABRR1, CDC50CP, KRABD2, F13B, AC073551.1, ADAM5, RP11-453D16.2, NDUFB10P1, RP11-553L6.3,
BNIPL, AC079305.5, MROH2A, RP3-382I10.2, RP11-354B3.1, RP11-255B23.1, PKLR, TMBIM7P, CFAP74, ASB11, MGAT4C, RP11-1167A19.6, RASSF10, NXPE2P1, RP11-685B14.3, RP11-639E23.1, RP3-468K18.7, RP11-681L4.2, RP11-462D18.2, RP11-122C5.2, MTND4P22, AC064853.3, MPL, CACNG5, IFNA7,
AC016831.5, RP1-182O16.2, RP11-359B20.5, DBX1, KRT18P67, CTD-2028E8.1, OR10B1P, RP11-434I12.5, ACOT12, RP11-40B20.1, NPM1P46, SYF2P2, RP11-10L12.1, AC005477.1, RP11-349F21.1, ITIH3, RAB3C, TMPRSS7, AL590762.6, RP11-681L4.1, RP11-125H8.1, CNTN2, CDHR5, LHFPL4, OVCH1,
PIGPP4, TUBD1, MED28P1, ATP2B2, AK4P2, AKR1B1P6, ADAMTSL4, SCN3B, AC133644.3, RP11-457P14.6, KLHL25, RPP40P2, KRT18P35, RPL39P5, ENTR1P2, RP11-234B24.5, EFCAB8, NXPE4, MINDY1, RP11-274J15.2, KRT8P29, SLC9A3P3, RP11-172C16.5, LDLRAD4, AC018442.1,
RP1-168P16.3, RP11-270F18.2, TXNDC2, SLC22A14, GARIN1B, RP5-1099C19.2, RP11-2G17.1, MTND4LP12, CFHR5, ATP6V1G1P4, VHLL, CLEC18C, C10orf62, RP1-258N20.3, HMGB1P28, PROZ, CAPN12, TREML1, RP11-46D6.4, SPATA31G1, RPSAP69, RPS29P6, GLDCP1, NAT8B, CTD-2233C11.3,
RP11-206P5.1, IFNA4, FCAMR, METTL25B, TNP2, SLC8A3, MKI67P1, CTA-313A17.5, AP000593.5, SPATA32, RFKP2, RPS2P1, SLCO1C1, OR5M14P, AC012513.4, PI4K2A, PGBD5, DENND2B, RP11-19P22.7, PRKCE, NAALAD2, MARK2P17, SLC25A2, PIGPP2, CYP2C19,
EPHX3, TSLIG2, RP11-101K23.1, ATP8B5P, RPSAP71, RP11-486O13.3, PMFBP1, RP11-535M15.2, COX4I1P1, AP000648.6, MTCYBP11, TENM1, MAP2K3, CTD-2299I21.1, TKTL2, SLC45A1, DIPK1A, RP11-6F2.3, RP11-642E20.2, CH17-124M20.1, DUTP5, RP11-59H1.1, MYH15, ASB17, TAGLN3,
GPX3, RBBP8NL, OR11M1P, RP11-769N21.2, CABLES2, CDC27P1, TRIM60P19, PPP1R1C, RP11-446E9.1, SDAD1P2, GPRC5D, RP11-1084J3.1, CSNK1E, HLA-V, ERVW-2, AC008171.1, AK3P5, RP11-402L5.2, RP11-633G11.1, RP11-392A14.9, RP11-409C19.2, RP11-167N4.4, HMGN1P6, HPX, RP5-1155K23.4
